cd1
Homo sapiens, Harmonizome dataset GeneRIF Biological Term Annotations

Set type: biological term
Association: gene-biological term associations from literature-supported statements describing functions of genes
Measurement: association by literature curation

Genes (13):
- APOBEC3G (apolipoprotein B mRNA editing enzyme catalytic subunit 3G)
- CCND1 (cyclin D1)
- CD1A (CD1a molecule)
- CD1B (CD1b molecule)
- CD1C (CD1c molecule)
- CD1D (CD1d molecule)
- CD209 (CD209 molecule)
- FCGR1A (Fc gamma receptor Ia)
- FCGR2A (Fc gamma receptor IIa)
- MAPK1 (mitogen-activated protein kinase 1)
- MTTP (microsomal triglyceride transfer protein)
- NFKB1 (nuclear factor kappa B subunit 1)
- TLR2 (toll like receptor 2)
